Organism: Caenorhabditis elegans
Source: Gene Ontology annotations
Aspect: cellular component
Evidence codes: IBA biological aspect of ancestor

Genes annotated directly (2):
- nol-6 (Nucleolar protein 6): part of, IBA
- ZC434.4 (Ribosomal RNA-processing protein 7 homolog): part of, IBA

GO term: CURI complex
A protein complex that is involved in the transcription of ribosomal genes. In Saccharomyces this complex consists of Ckb2p, Utp22p, Rrp7p and Ifh1p.
Identifier: GO:0032545
Parent terms: is a nuclear protein-containing complex
